Organism: Rattus norvegicus
Source: miEAA, GO Annotations indirect mature

microRNAs (1):
- rno-miR-30a-5p

microRNA set: positive regulation of extrinsic apoptotic signaling pathway via death domain receptors (GO:1902043)
